Kinase: RPS6KA3 (ribosomal protein S6 kinase A3)
Species: Homo sapiens
Database: KEA3, Cheng.PPI library
Content: binding partners compiled by Cheng and colleagues

Interacting proteins (35):
GRIN2D, HMGN2, KRT18, MAPK3, ESR1, CREBBP, H2AX, EIF3C, PDPK1, SHANK1, NEDD4, BARX1, GRIN1, H3-4, PEA15, CREB1, FGF2, MASP1, MAPK1, HMGN1, ATP5PF, YBX1, CSNK2B, TRAF2, NFKBIA,
HTR2A, MAPT, SMS, RAB3GAP2, BAD, MAGI1, GSTK1, PLD1, MCC, MAPK14
